Gene set: Ocular cicatricial pemphigoid
Species: Homo sapiens
Database: Enrichr library Rare Diseases GeneRIF ARCHS4 Predictions
Set type: genes associated with a disease
Resource: https://www.ncbi.nlm.nih.gov/gene/about-generif

Genes (200):
ABCC1, ABCD1, AC013444.1, ACOD1, ACSL1, ACTN1, ADORA2A, AMPD3, ANXA11, ARAP1, ARHGAP31, ARHGEF2, ATP13A3, B4GALT5, BCL2A1, BCL3, CAPN1, CAPZB, CCL3, CCL3L3, CCR5, CCRL2, CD274, CD4, CD40,
CD68, CDKN1A, CEBPB, CH507-9B2.1, CHMP4B, CHPF2, CLCF1, CNOT12, CREG1, CTSB, CTSZ, CXCL16, CXCL3, CXCL8, CYP27B1, DHX58, DRAM1, DSE, DUSP5, EFHD2, EHBP1L1, EHD1, EHD4, ELF4, ELL,
EMILIN2, FCGRT, FLII, FLNA, FOSL2, FURIN, GAA, GAK, GBP2, GNAI2, GPR132, GPR84, GRAMD1A, GRINA, GRN, HCK, HELZ2, ICAM1, IER3, IFNGR2, IL10, IL10RA, IL15RA, IL1B, IL27,
IL31, IL4R, IL6, IRAK2, IRF5, ISY1-RAB43, KCNN4, LACTB, LAMC2, LAMP1, LGALS9, LILRB1, LILRB2, LILRB4, LIMK2, LITAF, LRP10, MAN2B1, MAP2K3, MAPKAPK2, METRNL, MGAT1, MICALL1, MMP14, MMP19,
MOB3C, MSC, MTF1, MVP, MYH9, MYO9B, N4BP1, NECTIN2, NFKB1, NFKB2, NFKBIE, NIBAN2, NINJ1, NIPAL4, NUCB1, OASL, OGFR, OLR1, OSCAR, PFKFB3, PIK3R5, PILRA, PIM3, PLAUR, PLEKHM2,
PLEKHO1, PLEKHO2, PML, PPARD, PPIF, PPP1R18, PRKCD, PSAP, PTGS2, PTPN1, RAB35, RAB5C, RAB7B, RAPGEF1, RELB, RHOG, RIPK1, RNF19B, S100A11, SBNO2, SDF4, SERPINB2, SERPINB8, SH3BP1, SIGLEC1,
SIGLEC9, SIRPA, SLAMF1, SLAMF7, SLC15A3, SLC2A6, SLC43A2, SNX9, SOCS1, SOCS3, SOD2, SPHK1, SPI1, SPSB1, SQOR, SRC, STAT5A, STAT6, STK40, STX11, TAP1, TBC1D2, TCIRG1, TFE3, TICAM1,
TLN1, TLR2, TMBIM1, TMEM127, TMEM63B, TNF, TNFAIP2, TNFRSF14, TNFSF9, TNIP1, TNIP3, TOM1, TRAF1, TRIM25, TRIP10, TYMP, UBE2Z, UNC93B1, VASP, VDR, WDR1, ZC3H12A, ZDHHC5, ZNFX1, ZYX
